Set: MP:0008751 abnormal interleukin level
Species: Mus musculus
Database: Enrichr library MGI Mammalian Phenotype 2017
Set type: genes associated with a phenotype

Genes (40):
Pla2g10, Mir21a, Tlr4, Tradd, Il23a, Ier3, Cbs, Trem2, Ticam1, Runx3, Relb, Tlr2, Kit, Uvrag, Marchf7, Il18, Rorc, Trpm2, Inpp5d, Sftpa1, Ace, Vdr, Adora2b, Ahr, Tbx21,
Fas, Chrna7, Socs1, Serpine1, Lepr, Twist2, Lilrb4a, Cxcr2, Cd14, Trim21, Dusp1, Fasl, B2m, Tlr3, Il10
